dystonia 22, adult-onset
Caenorhabditis elegans, Alliance of Genome Resources disease annotations

A dystonia characterized by focal dystonia or tremor and mild cognitive impairment that has material basis in homozygous missense mutation in the TSPOAP1 gene.

Identifier: DOID:0060967
Synonyms: DYT22AO
Parent terms: is a autosomal recessive disease; is a dystonia
Evidence codes: IEA electronic annotation

Associated genes (1):
- rimb-1 (Variant SH3 domain protein): implicated via orthology, IEA based on TSPOAP1 (Hsa)
